# SCGB1D1

Organism: Homo sapiens
Source: miEAA, miRTarBase mature

microRNAs (2):
- hsa-miR-26b-5p
- hsa-miR-335-5p
